Synaptic term: regulation of synapse assembly
Species: Homo sapiens
Database: SynGO expert annotations, shown on human orthologs
Identifier: GO:0051963
Parent terms: under synapse assembly
Child terms with annotated genes: regulation of presynapse assembly (31); regulation of postsynapse assembly (62)

Genes annotated directly (25):
- CHD4 (chromodomain helicase DNA binding protein 4): (Intact tissue, RNAi / shRNA, Confocal) PMID 24991957
- CRTAC1 (cartilage acidic protein 1): (Cultured neurons, Genetic transformation, Confocal) PMID 33658590
- CTNNB1 (catenin beta 1): (Intact tissue, Genetic transformation, Over-expression, Confocal, Whole-cell patch clamp) PMID 28641114
- ELAVL2 (ELAV like RNA binding protein 2): (Intact tissue, RNAi / shRNA, Confocal) PMID 24991957
- EPHB2 (EPH receptor B2): (Intact tissue, Cultured neurons, Genetic transformation, RNAi / shRNA, Over-expression, Antagonist / agonist, Antibody, Confocal, Electrophysiology) PMID 17122040
- EXOC7 (exocyst complex component 7): (Cultured neurons, RNAi / shRNA, Over-expression, Confocal) PMID 30374940
- ICAM5 (intercellular adhesion molecule 5): (Cultured neurons, Genetic transformation, Antibody, Confocal, Whole-cell patch clamp) PMID 23015592
- L1CAM (L1 cell adhesion molecule): (Intact tissue, Genetic transformation, RNAi / shRNA, Over-expression, Antibody, Confocal) PMID 30846310
- LRRTM4 (leucine rich repeat transmembrane neuronal 4): (Intact tissue, Cultured neurons, Non-neuronal tissue, RNAi / shRNA, Over-expression, Confocal, Whole-cell patch clamp) PMID 23911103
- NLGN4X (neuroligin 4 X-linked): (Cultured neurons, Genetic transformation, Over-expression, Whole-cell patch clamp, Confocal) PMID 31257103
- NRG2 (neuregulin 2): (Intact tissue, RNAi / shRNA, Over-expression, Whole-cell patch clamp) PMID 26674872
- NTN1 (netrin 1): (Cultured neurons, Genetic transformation, Over-expression, Antagonist / agonist, Wide-field fluorescence, Whole-cell patch clamp) PMID 24174661
- OGT (O-linked N-acetylglucosamine (GlcNAc) transferase): (Cultured neurons, Genetic transformation, Over-expression, Antibody, Confocal, Western blot) PMID 28143929
- PODXL (podocalyxin like): (Cultured neurons, Intact tissue, Genetic transformation, Electron Microscopy, Confocal) PMID 20706633
- PPFIBP2 (PPFIB scaffold protein 2): (Intact tissue, Genetic transformation, Confocal) PMID 21084592
- RAP2A (RAP2A, member of RAS oncogene family): (Intact tissue, Genetic transformation, Over-expression, Confocal, FRET) PMID 30063210
- RTN4R (reticulon 4 receptor): (Intact tissue, Over-expression, Microscopy) PMID 26838771
- SDC2 (syndecan 2): (Cultured neurons, Antibody, RNAi / shRNA, Confocal) PMID 17548511
- SEMA4D (semaphorin 4D): (Cultured neurons, Over-expression, RNAi / shRNA, Confocal) PMID 24036351
- SRCIN1 (SRC kinase signaling inhibitor 1): (Intact tissue, RNAi / shRNA, Over-expression, Confocal, Whole-cell patch clamp) PMID 28641114
- SRGAP2 (SLIT-ROBO Rho GTPase activating protein 2): (Cultured neurons, Genetic transformation, Confocal) PMID 22559944
- SRGAP2B (SLIT-ROBO Rho GTPase activating protein 2B): (Intact tissue, Over-expression, Confocal) PMID 31822692
- SRGAP2C (SLIT-ROBO Rho GTPase activating protein 2C): (Intact tissue, Over-expression, Confocal) PMID 31822692; (Cultured neurons, Over-expression, Confocal) PMID 22559944
- SRPX2 (sushi repeat containing protein X-linked 2): (Cultured neurons, Intact tissue, RNAi / shRNA, Over-expression, Confocal) PMID 24179158
- VLDLR (very low density lipoprotein receptor): (Cultured neurons, RNAi / shRNA, Over-expression, Genetic transformation, Confocal, IP + WB/MSMS) PMID 25644714

Further genes annotated to more specific terms (92):
AFDN APP ARF6 ARHGAP12 ARHGAP33 ARHGEF15 ASIC1 ASIC2 ATG9A CARMIL3 CBLN1 CC2D1A CLSTN3 CPEB3 CRMP1 CYFIP2 DCLK1 DCX DOCK1 DOCK10 DOCK4 DPYSL2 ELMO1 FAM107A FARP1
FLRT2 FZD1 GNA13 GPC4 GRID2 HTR4 IGSF11 IL1RAP IL1RAPL1 IL1RAPL2 IQGAP1 LRFN3 LRFN4 LRFN5 LRP4 LRRC4B LRRTM1 LRRTM3 LZTS1 LZTS3 MAP1B MARK1 MDGA1 MDGA2 NAE1
NCKIPSD NECTIN3 NEDD8 NEURL1 NLGN2 NRG1 NRXN1 NRXN2 NTNG2 NTRK3 NUMB NUMBL PALM PCDH7 PDLIM5 PPP1R9B PSD PTPN1 PUM2 RAC1 RAC3 RHOG RTN4 S1PR2 SAMD4A
SEMA4C SENP1 SIGMAR1 SLC12A5 SLITRK1 SLITRK2 SLITRK3 SRGAP3 SYNDIG1 TRIM47 UBE2M UBE3B USP9X VPS35 WNT3A WNT7A ZDHHC8
